Organism: Mus musculus
Source: Gene Ontology annotations
Aspect: cellular component
Evidence codes: IBA biological aspect of ancestor; IDA direct assay; IEA electronic annotation; ISO sequence orthology; ISS sequence or structural similarity

Genes annotated directly (8):
- Epcip (exosomal polycystin 1 interacting protein): is active in, IBA | located in, ISS; IEA; ISO
- Hspd1 (heat shock protein 1 (chaperonin)): located in, IDA PMID:34048705
- Pkd1 (polycystin 1, transient receptor potential channel interacting): located in, ISS; IEA; ISO
- Pkd2 (polycystin 2, transient receptor potential cation channel): located in, ISS; IEA; ISO
- Timm23 (translocase of inner mitochondrial membrane 23): located in, IDA PMID:34048705
- Tomm20 (translocase of outer mitochondrial membrane 20): located in, IDA PMID:34048705
- Tspan4 (tetraspanin 4): located in, IDA PMID:34048705
- Tspan9 (tetraspanin 9): located in, IDA PMID:34048705

GO term: migrasome
A vesicular organelle that forms on retraction fibers behind migrating cells and mediates the release of cytoplasmic contents during cell migration.
Identifier: GO:0140494
Parent terms: is a intracellular membrane-bounded organelle
